Gene set: KEGG_MEDICUS_REFERENCE_AC_PKA_HCN_SIGNALING
Species: Homo sapiens
Database: MSigDB 2026.2.Hs, KEGG MEDICUS pathways
Description: Pathway Definition from KEGG: ADCY -> cAMP -> PKA -> PPP1R1B -| PP1 -| HCN. AC-PKA-HCN signaling. Pathway ID: N01905. Pathway type: Reference. Pathway class: nt06544 Neuroactive ligand signaling.
Exact source: N01905

Members (20):
- ADCY1 (adenylate cyclase 1)
- ADCY2 (adenylate cyclase 2)
- ADCY3 (adenylate cyclase 3)
- ADCY4 (adenylate cyclase 4)
- ADCY5 (adenylate cyclase 5)
- ADCY6 (adenylate cyclase 6)
- ADCY7 (adenylate cyclase 7)
- ADCY8 (adenylate cyclase 8)
- ADCY9 (adenylate cyclase 9)
- HCN1 (hyperpolarization activated cyclic nucleotide gated potassium channel 1)
- HCN2 (hyperpolarization activated cyclic nucleotide gated potassium and sodium channel 2)
- HCN3 (hyperpolarization activated cyclic nucleotide gated potassium channel 3)
- HCN4 (hyperpolarization activated cyclic nucleotide gated potassium channel 4)
- PPP1CA (protein phosphatase 1 catalytic subunit alpha)
- PPP1CB (protein phosphatase 1 catalytic subunit beta)
- PPP1CC (protein phosphatase 1 catalytic subunit gamma)
- PPP1R1B (protein phosphatase 1 regulatory inhibitor subunit 1B)
- PRKACA (protein kinase cAMP-activated catalytic subunit alpha)
- PRKACB (protein kinase cAMP-activated catalytic subunit beta)
- PRKACG (protein kinase cAMP-activated catalytic subunit gamma)
